# retinal rod cell differentiation

Organism: Macaca mulatta
Source: Gene Ontology annotations
Aspect: biological process
Evidence codes: ISS sequence or structural similarity

The process in which a relatively unspecialized cell acquires the specialized features of a retinal rod cell.

Genes annotated directly (1):
- SOX9 (SRY-box transcription factor 9): involved in, ISS

Further genes annotated to more specific terms (4):
LOC696443 NRL SAMD7 RORB

Identifier: GO:0060221
Parent terms: is a camera-type eye photoreceptor cell differentiation
Child terms with annotated genes: retinal rod cell development (4)
